# NAB1

Organism: Homo sapiens
Source: miEAA, NPInter precursor

microRNAs (2):
hsa-mir-32, hsa-mir-137
